Organism: Mus musculus
Source: miEAA, NPInter mature

microRNAs (5):
mmu-miR-22-3p, mmu-miR-28a-5p, mmu-miR-328-3p, mmu-miR-551b-3p, mmu-miR-6395

microRNA set: Vwa5b2
